Gene list: Potassium
Organism: Homo sapiens
Source: Harmonizome dataset CTD Gene-Chemical Interactions
Set type: chemical
Association: gene-chemical associations by manual literature curation
Measurement: association by literature curation
An alkali metal atom that has formula K. (Chemical Entities of Biological Interest Ontology, CHEBI_26216)
Link: http://ctdbase.org/detail.go?type=chem&acc=D011188

Genes (85):
- BIRC2 (baculoviral IAP repeat containing 2)
- SCNN1B (sodium channel epithelial 1 subunit beta)
- KCNJ8 (potassium inwardly rectifying channel subfamily J member 8)
- KCNMA1 (potassium calcium-activated channel subfamily M alpha 1)
- ABCC8 (ATP binding cassette subfamily C member 8)
- SGK3 (serum/glucocorticoid regulated kinase family member 3)
- CNR1 (cannabinoid receptor 1)
- SLC17A1 (solute carrier family 17 member 1)
- KCNN4 (potassium calcium-activated channel subfamily N member 4)
- SLC34A1 (solute carrier family 34 member 1)
- PDYN (prodynorphin)
- KLK8 (kallikrein related peptidase 8)
- NCF1 (neutrophil cytosolic factor 1)
- TRPM4 (transient receptor potential cation channel subfamily M member 4)
- ADRA2A (adrenoceptor alpha 2A)
- MAPK3 (mitogen-activated protein kinase 3)
- NPY (neuropeptide Y)
- KCNA10 (potassium voltage-gated channel subfamily A member 10)
- SST (somatostatin)
- NPR3 (natriuretic peptide receptor 3)
- HRH1 (histamine receptor H1)
- KCNQ1 (potassium voltage-gated channel subfamily Q member 1)
- KCNQ2 (potassium voltage-gated channel subfamily Q member 2)
- KCNJ12 (potassium inwardly rectifying channel subfamily J member 12)
- SOD2 (superoxide dismutase 2)
- APP (amyloid beta precursor protein)
- KCNJ14 (potassium inwardly rectifying channel subfamily J member 14)
- NGB (neuroglobin)
- TAC1 (tachykinin precursor 1)
- SLC4A1 (solute carrier family 4 member 1 (Diego blood group))
- SCNN1G (sodium channel epithelial 1 subunit gamma)
- SGK2 (serum/glucocorticoid regulated kinase 2)
- KCNK1 (potassium two pore domain channel subfamily K member 1)
- ADRA1A (adrenoceptor alpha 1A)
- KCNJ2 (potassium inwardly rectifying channel subfamily J member 2)
- ADRB1 (adrenoceptor beta 1)
- KCNJ4 (potassium inwardly rectifying channel subfamily J member 4)
- KCNK10 (potassium two pore domain channel subfamily K member 10)
- SLC12A4 (solute carrier family 12 member 4)
- SGK1 (serum/glucocorticoid regulated kinase 1)
- KCNK9 (potassium two pore domain channel subfamily K member 9)
- SIRT1 (sirtuin 1)
- SCNN1A (sodium channel epithelial 1 subunit alpha)
- NAIP (NLR family apoptosis inhibitory protein)
- KCNE3 (potassium voltage-gated channel subfamily E regulatory subunit 3)
- CASP3 (caspase 3)
- BIRC3 (baculoviral IAP repeat containing 3)
- KCNH2 (potassium voltage-gated channel subfamily H member 2)
- KCNJ11 (potassium inwardly rectifying channel subfamily J member 11)
- KCNJ10 (potassium inwardly rectifying channel subfamily J member 10)
- ADRB2 (adrenoceptor beta 2)
- TRPC6 (transient receptor potential cation channel subfamily C member 6)
- MAPK1 (mitogen-activated protein kinase 1)
- MAPK8 (mitogen-activated protein kinase 8)
- KCNJ3 (potassium inwardly rectifying channel subfamily J member 3)
- ESR1 (estrogen receptor 1)
- GRM1 (glutamate metabotropic receptor 1)
- EDN1 (endothelin 1)
- KCNK4 (potassium two pore domain channel subfamily K member 4)
- KCNA5 (potassium voltage-gated channel subfamily A member 5)
- KCNE2 (potassium voltage-gated channel subfamily E regulatory subunit 2)
- KCNJ6 (potassium inwardly rectifying channel subfamily J member 6)
- SLC9A7 (solute carrier family 9 member A7)
- KCNC1 (potassium voltage-gated channel subfamily C member 1)
- CALCA (calcitonin related polypeptide alpha)
- AGT (angiotensinogen)
- KCNE1 (potassium voltage-gated channel subfamily E regulatory subunit 1)
- SCT (secretin)
- KCNJ5 (potassium inwardly rectifying channel subfamily J member 5)
- ALB (albumin)
- KCNK2 (potassium two pore domain channel subfamily K member 2)
- KCNK18 (potassium two pore domain channel subfamily K member 18)
- IGF1 (insulin like growth factor 1)
- POMC (proopiomelanocortin)
- KCNJ1 (potassium inwardly rectifying channel subfamily J member 1)
- KCNJ16 (potassium inwardly rectifying channel subfamily J member 16)
- ACO2 (aconitase 2)
- JUN (Jun proto-oncogene, AP-1 transcription factor subunit)
- CREB1 (cAMP responsive element binding protein 1)
- SLC20A1 (solute carrier family 20 member 1)
- SLC22A12 (solute carrier family 22 member 12)
- TNF (tumor necrosis factor)
- GSK3B (glycogen synthase kinase 3 beta)
- KLK1 (kallikrein 1)
- KCNK3 (potassium two pore domain channel subfamily K member 3)
